glomerular basement membrane development
Mus musculus, Gene Ontology annotations

The process whose specific outcome is the progression of the glomerular basement membrane over time, from its formation to the mature structure. The glomerular basement membrane is the basal laminal portion of the glomerulus which performs the actual filtration.

Identifier: GO:0032836
Parent terms: is a extracellular matrix organization; is a anatomical structure development; part of glomerulus development
Child terms with annotated genes: metanephric glomerular basement membrane development (1)
Aspect: biological process
Evidence codes: IBA biological aspect of ancestor; IEA electronic annotation; IGI genetic interaction; IMP mutant phenotype; ISO sequence orthology

Genes annotated directly (12):
- Myo1e (myosin IE): involved in, IMP PMID:19005011
- Hs3st3a1 (heparan sulfate (glucosamine) 3-O-sulfotransferase 3A1): acts upstream of or within, IGI with Hs3st3b1 PMID:38944161
- Ext1 (exostosin glycosyltransferase 1): acts upstream of or within, IMP (part of glomerulus development) PMID:18480751
- Mpv17 (MpV17 mitochondrial inner membrane protein): involved in, IMP PMID:16041630
- Nid1 (nidogen 1): acts upstream of or within, IMP PMID:14566019
- Sulf2 (sulfatase 2): involved in, IGI with Sulf1 PMID:21719793; IEA
- Sulf1 (sulfatase 1): involved in, IGI with Sulf2 PMID:21719793; IEA
- Hs3st3b1 (heparan sulfate (glucosamine) 3-O-sulfotransferase 3B1): acts upstream of or within, IGI with Hs3st3a1 PMID:38944161
- Nphs1 (nephrosis 1, nephrin): involved in, IEA
- Col4a3 (collagen, type IV, alpha 3): involved in, IMP PMID:12631063
- Wt1 (WT1 transcription factor): involved in, ISO
- Col4a4 (collagen, type IV, alpha 4): acts upstream of or within, IMP PMID:10534397 | involved in, IBA; IEA; ISO

Further genes annotated to more specific terms (1):
Lamb2
